# ZNF302 (zinc finger protein 302)

Organism: Homo sapiens
Source: ChEA3 tissue library, endocrine glands
Content: genes co-expressed with the factor in samples of this tissue

Co-expressed genes (300):
NCALD, HEPACAM, SCYL3, BTN3A2, APOOL, KAT7, GPM6A, GMFB, AC000367.1, AC006509.7, LCMT2, MARCHF6, USP8, HS3ST1, DPP6, ZNF26, FGF23, RASGEF1B, ZNF688, CLDN11, PRRG3, DIS3L, PDGFA, RPSAP48, RP11-113I24.1,
KCNJ3, LPAR4, PLEKHA3, SINHCAFP3, ZNG1E, CACNA1A, SPATA4, PCDHGA10, TNFSF13B, NEUROD2, KCNJ15, PLAG1, PHACTR1, MYADML, SLC25A48, LRRC69, RP3-499B10.3, FAM124A, MIXL1, RPS6KA6, DNMT3A, PRRT2, RBFOX3, PPM1K, CARMIL1,
GFOD1, UBTFL11, CFAP251, SCIN, UBE2N, BMPR1B, HIF3A, PLD5, STK31, KNL1, LYPD4, MOGAT3, ST8SIA1, ESRRB, KLLN, RP11-38O23.4, CYP2C19, BUB1B, PDCD4, EEF1A1P31, B3GAT2, NKX3-1, ANKS1B, HMGN1P14, NMD3,
NPM1P40, RBM22P2, MTHFD2P1, CTD-2521M24.4, VRK3, KCNJ2, EFNA5, GDPGP1, ATAD3C, MSR1, WIPF3, SIX3, DDX4, HNF4A, SHOX, PPM1N, KLRK1, NOG, CDIN1, TCL1B, MIX23, RPL23AP15, PCDHB1, RP11-43P5.1, RP11-680E19.1,
UBE2D4, BUB3P1, RP11-694O4.1, MAFF, GPR85, LMOD3, ARID3A, RP1-34L19.1, RPGRIP1, SEPTIN12, RP11-93O17.2, GBP1P1, BTBD7P1, RP11-324H7.1, AC005086.2, ME2, ARHGEF26, AC073055.2, MED19, RP11-484L7.1, SCGB2A2, SLC3A1, RP11-628J14.1, MYO15A, SLC60A2P1,
DPPA3, METTL2A, RP11-354K4.1, RP11-44M6.3, CD47, SLITRK2, RP13-93L13.2, TTC39C, RAB12, RNF168, MORN3, RNF122, NOVA1, ANKRD1, NTNG1, DCD, CCDC170, B3GNT7, PTGR3, RHOXF2B, DNAJB5P1, MARVELD2, FANCD2, BTBD9, CELF4,
MORC2, CNKSR2, DAW1, CHST5, CHMP4B, AL353898.1, ARID5B, SLC2A4, GPR83, APOBEC3D, DPPA4, MYOG, FZD7, ITPRIPL1, RP11-462B18.1, PAN3, TEX11, LIPH, LLNLF-187D8.1, RP5-928E24.4, ADAMTS4, SP110, BACH2, SENP5, STMP1,
TTC17, RPL12P13, SLITRK5, MLLT3, LIN52, COMMD4, GJD2, MARCKSL1P2, ADD2, GRM3, LRTM1, RP11-217O12.1, ZNF333, RNF152, SCLY, NDUFV3, MAST4, EYA1, ATP5F1EP2, FGF8, LRRC4C, BUB1, DNAH3, RP11-617J18.1, PRXL2C,
MAEL, CRB1, KCNH6, SRGAP1, SCN11A, C10orf67, SOX11, KHDC3L, LIN28A, EMP2, CRIPT, FOXP1, MTND4P6, PGBD4, NOX4, AXL, RP11-111M22.2, AFMID, RP11-312J18.5, NABP1, GPR35, AC111200.2, SLC60A1, RRN3P3, RAD54L2,
RBM20, TFAP4, MACC1, CPEB1, MRPS23, ZBTB8A, ZNG1C, IL5RA, NR6A1, BPNT1, PCDH9, GRIN3B, STK33P1, DEPDC4, LPIN3, CEP43, ZNF121, CCNI2, AC008686.1, HNRNPA1P54, RAD52, SPIB, USP27X, NEUROD1, TPH1,
C3orf70, IL1RAPL1, GRIN2A, HS3ST3B1, PDZD7, SENP2, PAX5, INPP5F, FAM76A, IL10, ZNF414, CNOT9, RP11-473P24.2, ARHGAP42P5, BCDIN3D, DAAM1, RPS11P6, SENP7, USP9YP3, SLC7A14, VLDLR, SCRG1, TDRD12, CNDP1, RPS3AP46,
AIPL1, AKAP5, CRX, PARD6B, THRB, NEK5, TPM4P1, EML6, SYT14, PPP3CA, ERCC4, RP11-290O12.1, VENTX, DAZL, LPAR3, CNTLN, CD300E, BCL11A, C16orf54, TUBB8, SSH1, RP13-492C18.2, BNIP3P28, GPM6B, GP2
